GOBP_NEGATIVE_REGULATION_OF_MITOCHONDRIAL_OUTER_MEMBRANE_PERMEABILIZATION_INVOLVED_IN_APOPTOTIC_SIGNALING_PATHWAY
Homo sapiens, MSigDB 2026.2.Hs, GO biological process

negative regulation of mitochondrial outer membrane permeabilization involved in apoptotic signaling pathway

Exact source: GO:1901029

Members (10):
ACAA2, BAK1, BCL2L1, BOK, FZD9, HSPA1A, MPV17L, SLC25A5, SLC35F6, TMEM14A
